Organism: Homo sapiens
Source: Harmonizome dataset CCLE Cell Line Gene CNV Profiles
Set type: cell line
Association: gene-cell line associations by copy number variation of gene across cell lines
Measurement: copy number variation by microarray

High copy number (1221):
CFB, LY6G6C, LY6G6E, ETHE1, SNORD48, C4B, XRCC1, HLA-B, NOTCH4, EHMT2, AIF1, LY6G6D, LYPD5, LYPD3, PSG8, PSG3, ERF, NCR3, HCG18, AGER, VWA7, KCNN4, SNORA38, ZNF428, MCCD1,
RABAC1, IRGQ, IRGC, MIR4646, HSPA1B, HSPA1A, HSPA1L, DXO, PPT2-EGFL8, TNXA, TNF, WHR1, CLIC1, MPIG6B, SRRM5, APOM, CCDC8, GMDS, CD177, BAG6, CYP21A1P, MIR1236, HLA-C, LST1, SMG9,
DDX39B, PAFAH1B3, LOC100379224, MIR4323, GSK3A, LOC100505622, LY6G5C, LY6G5B, AGPAT1, MEGF8, GRIK5, ZNF404, DDAH2, NELFE, CSNK2B, HCG26, MICB, MICA, RPP21, ATP1A3, PBX2, SKIC2, ZNF155, SLC44A4, RNF5,
GPANK1, TRIM39-RPP21, SNORD84, CIC, VARS1, PPT2, CNFN, LY6G6F, NFKBIL1, ZNF234, NEU1, ZNF45, STEAP1B, ATP6V1G2-DDX39B, SNORD52, C4B_2, ABHD16A, C4A, LSM2, EGFL8, SNORD117, PNMA8B, PNMA8A, ZNF284, ZNF283,
TMEM145, PLAUR, LIPE, ZBTB12, TEX101, HCG17, DEDD2, CXCL17, ZNF574, ZNF575, ZNF576, SRP14-DT, LOC100507547, PRRT1, PRR19, PHLDB3, MSH5-SAPCD1, CYP2S1, C2, MSH5, PINLYP, PRG1, LTB, LTA, POU2F2,
ATP6V1G2, GPSM3, LOC100505715, HCP5, TRIM39, ZNF221, ZNF222, ZNF223, ZNF224, ZNF225, ZNF226, CADM4, CYP21A2, PRRC2A, ZNF526, FKBPL, SAPCD1, SNHG32, C6orf47, ZNF230, ATF6B, SFTA2, VARS2, MIR4640, DDR1,
GTF2H4, MUCL3, MUC21, MUC22, HCG27, POU5F1, TCF19, PSORS1C3, PSG7, PSG1, PSG2, PSG6, PSG11, LOC100289650, PSG10P, CYP2A13, CYP2F1, CYP2G1P, CELF5, HSD17B1, PLEKHH3, CCR10, TUBG2, PSMC3IP, COASY,
MLX, RETREG3, TUBG1, MIR4652, MIR489, MIR653, PRSS16, HEPACAM2, H4C9, LOC100270746, H2BC11, H2BC12, H2AC12, H2AC11, MIR3143, VPS50, CALCR, NBR2, LINC00240, LINC02210, LOC644172, SAMD9, SAMD9L, ARF2P, SPPL2C,
LRRC37A4P, MAPT-IT1, MAPT-AS1, HEXIM1, HEXIM2, FZD1, CFAP69, CLDN12, STEAP1, STEAP2, DPY19L2P4, GTPBP10, MIR5692A1, STH, MDC1, NRM, TUBB, FLOT1, PPP1R18, IER3, AP2S1, SAE1, DHX34, CCDC9, INAFM1,
MEIS3, BICRA, ZNF541, C5AR2, C5AR1, SNAR-E, PPP5D1P, SLC1A5, ZC3H4, NAPA, BBC3, TMEM160, MIR3190, MIR3191, CALM3, PRKD2, MIR320E, FKRP, STRN4, PTGIR, DACT3, GNG8, DACT3-AS1, ARHGAP35, NPAS1,
KPTN, NAPA-AS1, UBTF, TMUB2, SLC4A1, ATXN7L3, HROB, ASB16-AS1, ASB16, ACBD4, ITGA2B, GRN, FAM171A2, ABT1, ZNF322, HMGN4, NAGLU, HCG11, LOC285819, BTN1A1, BTN3A1, BTN2A2, BTN3A2, H3C8, H2BC10,
MIR5010, H4C8, H4C7, H4C6, H3C7, H2BC9, HFE, H2AC4, H1-2, H1-6, H4C3, BTN2A3P, H3C2, H2BC4, H2AC6, H1-4, H4C4, H2BC6, H4C2, H4C5, H3C4, H2BC7, H2AC7, TRIM38, H3C6,
H2BC5, BTN2A1, H1-1, H4C1, H3C1, H1-3, H2BC8, H2AC8, H3C3, H2BC3, CCDC200, TMEM106A, NBR1, C6orf136, DHX16, ATAT1, PPP1R10, MRPS18B, ATP6V0A1, PDK3, SUPT20HL1, PPP4R3C, DCAF8L1, DCAF8L2, MAGEB10,
SCARNA23, VENTXP1, ZNF233, ZNF227, ZNF112, ZNF235, SLC25A39, HCG22, GPR4, OPA3, EML2, MIR330, EML2-AS1, LOC284344, PSG4, PSG9, PSG5, LOC100129345, PPP5C, DDX53, CEACAM1, CEACAM8, C6orf15, PSORS1C2, CDSN,
PSORS1C1, CCHCR1, RB1CC1, NUMBL, COQ8B, ITPKC, ACTMAP, MIA-RAB4B, RAB4B-EGLN2, EGLN2, SNRPA, RAB4B, MIA, CYP2B6, CYP2A6, MIR2117, ARL4D, CNTD1, VPS25, WNK4, COA3, CNTNAP1, RAMP2-AS1, RAMP2, LINC00671,
AOC2, BECN1, AOC3, AOC4P, G6PC1, AARSD1, RND2, PTGES3L-AARSD1, RUNDC1, VAT1, RPL27, PSME3, IFI35, PTGES3L, ZNF391, ZNF204P, VN1R10P, POM121L2, ARHGAP27, FMNL1, GUSBP2, CDK14, PRR25, GNG13, MIR662,
CHTF18, KAAG1, MRS2, RPUSD1, LINC00910, ZNF229, NRSN1, CD300LG, FAM215A, SETD2, MIR877, HLA-E, ABCF1, GNL1, PRR3, BTN3A3, SLC8A2, NMT1, B9D2, EXOSC5, TMEM91, GPATCH8, FZD2, B3GNT8, BCKDHA,
ERICH4, DMAC2, CEACAM7, LYPD4, DMRTC2, ARHGEF1, RPS19, CD79A, CRHR1, CEACAM5, DHX8, HIF3A, CCDC61, MIR769, PGLYRP1, RSPH6A, DMPK, SNRPD2, LOC388553, DMWD, QPCTL, SIX5, FBXO46, MIR642B, MIR642A,
GIPR, NOVA2, IGFL4, IGFL1, NANOS2, IGFL3, IGFL2, DKFZP434J0226, H2AC2P, H2BC1, H2AC1, SLC17A4, SLC17A1, SLC17A2, SLC17A3, G6PC3, TMEM101, NAGS, LSM12, SCGN, HDAC5, PCYT1B, AXL, TGFB1, HNRNPUL1,
CCDC97, POLA1, SUPT20HL2, PTCHD1, ARX, MAGEB6, MAGEB18, HCRT, GHDC, KCNH4, HSPB9, KAT2A, RAB5C, SUN5, DHX58, YY2, MBTPS2, CBLL2, RUNDC3A, GFAP, DNAAF19, C1QL1, GJC1, KIF18B, HIGD1B,
EFTUD2, STAT5B, CEACAM3, STAT5A, ZNF180, RTN2, FOSB, PPM1N, VASP, ERCC1, POLR1G, MGC16142, MTERF1, LRRD1, AKAP9, RBM48, CYP51A1, TRAPPC2, TCEANC, GEMIN8, OFD1, RAB9A, GPM6B, CBLC, TRAPPC6A,
PPP1R13L, MARK4, APOC4-APOC2, RELB, CLASRP, APOC4, APOC2, APOC1, GEMIN7, APOC1P1, ZNF296, PPP1R37, BLOC1S3, CLPTM1, EXOC3L2, BCAM, NKPD1, CKM, KLC3, ERCC2, GATAD1, ANKIB1, KRIT1, PEX1, DCAKD,
ETV4, CEACAM6, ADAM11, DBF4B, EZH1, MAP3K14, ZNF184, MEOX1, CYP2A7, SCAND3, GPX5, ZSCAN23, GPX6, PYY, PPY, SPATA32, MAP3K14-AS1, ZSCAN12, GMNN, CAVIN1, NKIRAS2, DNAJC7, CNP, C6orf62, STAT3,
TDP2, ALDH5A1, KIAA0319, MSLN, GPLD1, OR12D2, OR11A1, OR14J1, OR5V1, OR12D3, OR10C1, OR2H1, MAS1L, TRIM27, LOC401242, LOC100129636, ZNF311, OR2W1, OR2B3, OR2J3, GABBR1, HLA-F, MOG, ZFP57, UBD,
HLA-F-AS1, IFITM4P, HLA-G, SNORD32B, OR2H2, LINC01015, LOC554223, HCG4, HLA-A, CEACAM21, CEACAM4, CYP2B7P, MYPOP, IRF2BP1, FOXA3, RIPOR2, SYMPK, MPP2, SOST, DUSP3, CFAP97D1, ZKSCAN4, ZSCAN26, NKAPL, ZSCAN9,
TOB2P1, PGBD1, H3C10, LOC100131289, H2BC13, H2BC14, H2AC13, H2AC14, H4C11, H4C12, H2BC15, H2AC15, KLHL34, SMPX, ZNF385C, CNKSR2, ZKSCAN3, ZSCAN31, PRDX4, APOO, CXorf58, ZFX-AS1, ZFX, EIF2S3, SAT1,
RIN3, PHEX-AS1, PHEX, TOMM40, NECTIN2, APOE, CEACAM20, CEACAM22P, KLHL15, PVR, MIR4531, CEACAM19, CEACAM16, IGSF23, MIR548AJ2, GLRA2, BCL3, PLEKHM1, PDHA1, FAM133B, MPP3, MEIOC, CCDC43, CDK6, MOSPD2,
FANCB, ACOT13, MAPT, KRTAP4-9, LTBP4, OR2J2, CARMIL1, TEX47, SHKBP1, PLCD3, HCG4B, MRPL45P2, ZNF165, ZSCAN12P1, ZKSCAN8, ZSCAN16, OR2B6, H1-5, H2AC16, H4C13, H3C11, ACOT9, TNXB, SMS, KRTAP4-11,
KRTAP4-12, KRTAP9-1, KRTAP4-1, KRTAP4-3, KRTAP4-2, KRTAP4-5, KRTAP4-4, KRTAP4-6, RPS6KA3, SCARNA9L, CLTRN, CA5B, INE2, AP1S2, ZRSR2, SH3KBP1, SCML2, SCML1, BMX, RAI2, PIGA, VEGFD, ACE2, ASB9, ASB11,
BEND2, BLVRB, SERTAD3, MAP3K15, KRTAP2-1, KRTAP2-4, KRTAP2-2, KRTAP2-3, KRTAP1-1, KRTAP1-3, KRTAP1-5, KRTAP3-2, KRTAP3-3, KRT40, KRTAP3-1, KRT23, KRT39, NR0B1, TRIM31, TRIM40, TRIM10, TRIM15, TRIM26, HLA-L, KRTAP9-4,
KRTAP9-9, SLC25A40, RUNDC3B, DBF4, KRT14, KRT9, ODAD4, HCG9, RNF39, POLR1H, PPP1R11, HLA-J, SRI, STEAP4, POLR1HASP, MYL4, ABCB1, KRTAP4-8, KRTAP4-7, SPTBN4, ID4, MBOAT1, MIR4263, PCAT19, WNT3,
RPRML, MIR5089, WNT9B, GOSR2, CMAHP, H3C12, H2BC17, OR2B2, H2AC17, KRT19, KRT15, KRT13, KRT32, KRT35, KRT38, LINC00974, LOC100505782, KRT36, KRT31, KRT37, EFCAB13, EIF1AX, GRPR, REPS2, PPEF1,
PHKA2-AS1, RS1, PHKA2, CDKL5, ADGRG2, SERTAD1, HIPK4, PRX, PLD3, CD24, KRT20, MAGEB2, MAGEB3, MAGEB1, MAGEB4, EIF1, KRT17, KRT42P, KRT16, KLHL10, ACLY, KLHL11, HDGFL1, PRL, NBAT1,
TNS4, CDC27, SOX4, KRT33A, KRTAP17-1, KRTAP16-1, KRT33B, TBKBP1, TBX21, KPNB1, NPEPPS, ITGB3, LOC729609, MIR23C, MAP7D2, BCLAF3, CA5BP1, MIR4768, C19orf47, MIR641, AKT2, CCNP, TTC9B, GK, TASL,
E2F3, CDKAL1, GAST, HAP1, NT5C3B, FKBP10, JUP, P3H4, KRT12, KRT10, KRT10-AS1, IGFBP4, ZNF383, ZNF585B, ZNF585A, BABAM2, TSLIG3C, RASGRP4, LOC284412, LGALS7B, LGALS4, CAPN12, LGALS7, SP6, SCRN2,
LRRC46, MRPL10, OSBPL7, KRT34, RBBP7, NHS, MAP3K10, LOC100134317, FAM90A1, FAM86FP, TAB3, KRTAP9-2, KRT28, ZNF573, KRT26, KRT27, KRT25, KRT222, KRT24, SPRED3, GGN, PSMD8, EIF3K, RYR1, MAP4K1,
ZNF804B, CPAMD8, LINC00665, ZFP14, FTHL17, HNRNPL, ECH1, RINL, ACTN4, ADAM22, TXLNG, PNPO, PRR15L, MIR152, COPZ2, CDK5RAP3, SP2, THSD7A, ORM1, ALKAL1, ZNF571, ZNF781, ZFP30, ZNF607, CCR7,
LOC100631378, SIPA1L3, LGALS13, SUPT5H, PPP1R14A, DLL3, KCNK6, EID2B, LOC644554, TIMM50, SPINT2, YIF1B, C19orf33, WDR87, LOC100129935, DPF1, CATSPERG, EID2, SELENOV, FBL, LEUTX, DYRK1B, PLEKHG2, RPS16, ZNF546,
PSMC4, ZNF780A, ZNF780B, CASC15, ZNF875, SMARCE1, SIRT2, MIR1203, SNX11, CTPS2, MIR548AX, S100G, PIR, PIR-FIGF, CBX1, NFE2L1, ZNF793, ZNF570, ZNF540, ZNF571-AS1, LGALS16, LGALS14, LGALS17A, CLC, ZNF569,
ZNF527, NFKBIB, CCER2, FBXO17, MRPS12, SARS2, FBXO27, ACP7, BRCA1, LINC01012, PTCHD1-AS, MIR4530, ZFP36, MED29, PAF1, SAMD4B, PAK4, SYCN, NCCRP1, IFNL3, IFNL2, SNTB2, UTP4, FCGBP, CEBPB,
SYAP1, MIR140, GMFG, LRFN1, IFNL1, VPS4A, TMED6, NIP7, COG8, PDF, FBXL9P, TMEM208, TERF2, CYB5B, MIR10A, HOXB4, HOXB5, ENKD1, C16orf86, GFOD2, WWP2, SLC12A4, DPEP3, DDX28, DPEP2,
ZFP90, CTRL, CDH3, MIR1538, HSF4, MATCAP1, NOL3, FBXL8, EXOC3L1, TRADD, B3GNT9, ELMO3, E2F4, MIR328, PHAF1, CES4A, HOXB1, HOXB2, HOXB3, CES2, CES3, CIAO2B, PDP2, CA7, CDH16,
RRAD, PHOSPHO1, FLJ40194, GNGT2, ABI3, HOXB-AS3, HOXB6, HOXB7, HOXB8, MIR196A1, HOXB9, HOXB13, PRAC2, PRAC1, MIR3185, TTLL6, CALCOCO2, GIP, ATP5MC1, SNF8, UBE2Z, IGF2BP1, CHTF8, HAS3, B4GALNT2,
TANGO6, CDH1, NQO1, NOB1, NFAT5, AGRP, RIPOR1, ACD, PARD6A, CARMIL2, CTCF, THAP11, EDC4, NRN1L, NUTF2, DUS2, PSKH1, CENPT, PSMB10, LCAT, TSNAXIP1, SLC7A6OS, PLA2G15, SMPD3, SLC7A6,
NFATC3, PRMT7, ESRP2, CBFB, FHOD1, SLC9A5, PLEKHG4, CDH5, LINC00920, NAE1, NGFR, ZNF652, ST18, TK2, BEAN1, HSD11B2, RANBP10, IL1RAPL1, CMTM2, CMTM3, CKLF, CMTM1, CKLF-CMTM1, GNG7, MAG,
PHB1, NXPH3, CLEC18A, KCTD19, TPPP3, ZDHHC1, ATP6V0D1, CDH11, TERB1, LINC00922, BCAS1, PRB1, MIR124-2, MIR124-2HG, SPOP, ATP6V1H, CHCHD7, MOS, MIR4441, LRRC36, SKAP1, CMTM4, DYNC1LI2, CFD, ELANE,
PRTN3, AZU1, TCEA1, RGS20, DICER1-AS1, MRPL15, SOX17, ARID3A, LINC00968, PENK, BPNT2, RPS20, SNORD54, KISS1R, CLMN, RP1, LYPLA1, ATP8B3, NPBWR1, LOC100507651, LOC286177, LINC00588, LINC01289, TMEM68, SDR16C5,
R3HDM4, MIR4440, OPRK1, DCDC2, MED16, ONECUT3, UBXN2B, CYP7A1, CA8, RAB2A, SBF1P1, HDAC4, FAM110B, MIR1972-2, MIR1972-1, LOC100130298, SDCBP, LYN, NKAIN3, GGH, TTPA, XKR4, MAGEB16, TMEM47, TGS1,
FAM47A, NSMAF, MIR548AI, PLAG1, CHD7, CFAP47, FAM47B, YTHDF3, PDXDC2P-NPIPB14P, TOX, MIR4470, MIR4790, LRRN1, SLC35E1, LINC00965, ASPH, ARL8B, EDEM1, SETMAR, BHLHE40-AS1, BHLHE40

Low copy number (253):
STAG2, WBP2, MSH4, SEC11C, ENPP2, HLA-DQB1, FRMPD2B, ADCY8, PNPLA2, GJA5, CRACR2B, CD151, NPHP4, PGAM4, MAGT1, TAF9B, CYSLTR1, PGK1, COX7B, MYC, OR7E156P, XIST, VBP1, TSIX, MIR374C,
ZCCHC13, MIR421, CDX4, MAP2K4P1, MIR374B, MIR374A, CHIC1, FTX, MIR545, TBX22, PBDC1, UPRT, PCP4, SLC16A2, RLIM, MAGEE1, MIR384, FGF16, ATP7A, TENT5D, ELOVL6, JPX, TTC3P1, MAGEE2, MIR4328,
RTL3, P2RY10, SH3BGRL, MIR548M, TRG-AS1, POU3F4, UBE2DNL, POF1B, ZNF711, NEXMIF, SSX3, SSX5, SYN1, ARAF, ELK1, CFP, TIMP1, SNORA11C, MIR4769, LPAR4, BRWD3, HMGN5, CCN3, SATL1, PORCN,
EBP, FTSJ1, NEDD4L, TBC1D31, SACK1A, MIR4663, SACK1A-AS1, ZNF182, SLC38A5, UXT-AS1, UXT, PAX5, ZNF41, RPA4, ZNF157, ZDHHC15, EXOC2, GPR174, ITM2A, HAS2, HAS2-AS1, CYLC1, ABCB7, UTP23, MIR3610,
RAD21-AS1, RAD21, WDR13, TBC1D25, RBM3, C8orf76, FBXO32, ZHX1-C8orf76, ZHX1, DERL1, DSCC1, PRKCA, NTAQ1, SORBS2, CASC8, CXXC1P1, LRRN3, ATRX, POU5F1B, PCAT1, MTBP, MAL2, MIR1206, AARD, SUV39H1,
WAS, GLOD5, GPKOW, GATA1, PLP2, PRICKLE3, PCSK1N, SLC35A2, MAGIX, PIM2, TIMM17B, SYP, WDR45, PQBP1, ERAS, LRATD2, MIR1205, COL14A1, ATAD2, TAF2, SSX1, MRPL13, SAMD12-AS1, HDX, APOOL,
CHM, EIF3H, HDAC6, PRAF2, TFE3, CCDC120, KCND1, OTUD5, GRIPAP1, MED30, FAM91A1, DEPTOR, COLEC10, ZNF81, MIR1204, LINC00964, SQLE, ZNF572, TRIB1, LINC00861, KLHL38, LINC00977, TMEM65, SLC30A8, ZHX2,
WASHC5, TATDN1, NDUFB9, RNF139, MIR2053, TYW2, ASAP1-IT1, ANXA13, TNFRSF11B, RBM12B, RBM12B-AS1, TMEM67, SLC26A7, LINC00536, SNTB1, ASAP1-IT2, ZFHX4-AS1, CIBAR1, GEM, NSMCE2, PDP1, MIR378D2, HNF4G, GSDMC, FER1L6-AS1,
MIR5194, PEX2, ARHGEF34P, OR2A7, NBPF11, IL7, LINC02906, PKIA, ZC2HC1A, MIR548AO, FLJ46284, TRIQK, RBFOX3, CIBAR1-DT, CDH17, ZFHX4, TARP, ARHGEF5, ZNF630, SSX6P, RPS6KA6, CYRIB, PRSS1, EXT1, C8orf44,
VCPIP1, VXN, MYBL1, LINC00967, CRH, TRIM55, RRS1-DT, PTTG3P, RRS1, ADHFE1, LINC01299, ALK, RAD54B, SGK3, C8orf44-SGK3, ASAP1, ANKRD17, MCMDC2, SAMD12, ARMC1, DNAJC5B, TRPS1, FER1L6, RUNX1T1, MTFR1,
PDE7A, PVT1, ARHGEF35

Gene set: SUDHL1
